Organism: Caenorhabditis elegans
Source: Alliance of Genome Resources curated wild-type expression

Genes expressed here (2):
- egl-18 (Putative transcription factor egl-18): (Nematoda Life Stage, in situ reporter) PMID:11532911
- elt-6 (Transcription factor elt-6): (Nematoda Life Stage, in situ reporter) PMID:11532911

Structure: ABalpppapppp
embryonic cell
Identifier: WBbt:0005942
Parent terms: is a apoptotic cell; is a embryonic cell
